Organism: Bos taurus
Source: Gene Ontology annotations
Aspect: biological process
Evidence codes: IEA electronic annotation

Genes annotated directly: involved in, IEA (5):
- PAX4 (paired box 4)
- NEUROD1 (neuronal differentiation 1)
- PERCC1 (proline and glutamate rich with coiled coil 1)
- NEUROG3 (neurogenin 3)
- ARX (aristaless related homeobox)

Further genes annotated to more specific terms (12):
BMP4 BMP5 BMP6 CDH2 DLL1 INSM1 MIR541 MNX1 PAX6 PDPK1 PDX1 RFX6

GO term: enteroendocrine cell differentiation
The process in which a relatively unspecialized cell acquires specialized structural and/or functional features of an enteroendocrine cell. Enteroendocrine cells are hormonally active epithelial cells in the gut that constitute the diffuse neuroendocrine system.
Identifier: GO:0035883
Parent terms: is a epithelial cell differentiation
Child terms with annotated genes: type B pancreatic cell differentiation (13); pancreatic A cell differentiation (4); pancreatic epsilon cell differentiation (1); intestinal enterochromaffin enteroendocrine cell differentiation (1); intestinal type G enteroendocrine cell differentiation (1); intestinal type I enteroendocrine cell differentiation (1); intestinal type L enteroendocrine cell differentiation (1); intestinal type N enteroendocrine cell differentiation (1); intestinal type D enteroendocrine cell differentiation (2)
